# MLKL (mixed lineage kinase domain like pseudokinase)

Organism: Homo sapiens
Source: KEA3, Cheng.PPI library
Content: binding partners compiled by Cheng and colleagues

Interacting proteins (7):
- PBX2 (PBX homeobox 2)
- NDUFB7 (NADH:ubiquinone oxidoreductase subunit B7)
- ANAPC11 (anaphase promoting complex subunit 11)
- PITPNA (phosphatidylinositol transfer protein alpha)
- CDK1 (cyclin dependent kinase 1)
- THOC3 (THO complex subunit 3)
- RAD18 (RAD18 E3 ubiquitin protein ligase)
